Organism: Mus musculus
Source: miEAA, MNDR mature

microRNAs (24):
mmu-miR-17-5p, mmu-miR-25-3p, mmu-miR-1a-3p, mmu-miR-363-3p, mmu-miR-106a-5p, mmu-miR-18a-5p, mmu-miR-455-3p, mmu-miR-150-5p, mmu-miR-19a-3p, mmu-miR-20b-5p, mmu-miR-21a-5p, mmu-miR-92a-1-5p, mmu-miR-199a-5p, mmu-miR-106b-5p, mmu-miR-199b-5p, mmu-miR-20a-5p, mmu-miR-19b-1-5p, mmu-miR-18b-5p, mmu-miR-19b-2-5p, mmu-miR-199b-3p, mmu-miR-133a-3p, mmu-miR-92a-3p, mmu-miR-199a-3p, mmu-miR-93-5p

microRNA set: Cardiomegaly
